Relations of Homo sapiens NEURL3 in curated interaction databases, through Pathway Commons

NEURL3 interacts with CCNDBP1 (BioGRID) [PMID 25416956]; CFLAR (BioGRID) [PMID 33469115]; IRF7 (BioGRID) [PMID 35792897]; UBC (BioGRID) [PMID 15936721].